Gene set: H4K20me1 HepG2 hg19
Species: Homo sapiens
Database: Enrichr library ENCODE Histone Modifications 2015
Set type: genes marked by a histone modification in a cell type, from ChIP-seq
Resource: http://genome.ucsc.edu/ENCODE/downloads.html

Genes (1999):
RNF123, CSHL1, PLN, PRR14L, OR1L1, SNORD36B, TRMT112, FGD3, RABAC1, LINC00518, DNAJC16, AMELX, INVS, PMPCB, TLK2, TRPV1, POU4F2, LOC100128977, KCND3, IL1RAPL2, PRPS1, SNORD18B, CHAT, SLF2, TMEM234,
JPH2, RPS23, RUFY2, FBXL19-AS1, WIPI2, TUBGCP2, SMOX, CCDC157, ZSCAN29, MIR1304, SF3B2, LOC90784, MIR1248, LHX2, SMTN, ZNF271P, PHACTR3, SNU13, RPS26, AP2S1, ATP5MG, IFT20, XRCC6, ZNF441, VPS4A,
MIR4530, AGBL5, COX4I1, RPS6KB1, ATXN1L, SEL1L, SNHG28, TAF3, SPICE1, MIR1275, SVIL, SNORD86, FGF1, SNORD124, UBE2S, KLF14, TTC21B, AAR2, XPO5, REEP3, MRPL51, BCL2L12, DTX4, GNAI2, KCNJ11,
MIR3926-2, MSI1, ZNHIT3, APAF1, CCNYL1, TMEM260, CLPTM1, MIR4289, NFATC2, FOXD1, KIN, GPR158, PRMT7, MTMR4, PEDS1, LOC100133445, SNORD36C, INKA2, ETV4, ABL1, AKR1C1, COG2, LOC100130148, TMED4, TPR,
MBD6, SF3B5, NTMT1, FLVCR1, ZFP14, TUBGCP4, RRM2, TP53BP1, BAG5, NKX2-5, LOC84989, CNBP, MDH1, KCNMB1, NPSR1, FAU, SNORD4B, SNORD108, IL10RB, TESK1, MIR4686, FBXL12, CH25H, MXD3, CAMK2N2,
PSMC5, LAMP1, TBL2, PIGY, DGKD, SNORD116-22, MRPL44, ABCC8, HTR1A, MIR21, NRGN, PI4K2A, CHST11, CDCA3, C15orf40, PER1, GTF3C1, PDCD6IP, SMARCD1, MIR29A, LOC338963, MIR3928, LOC646626, MAT2A, MCM7,
SPRY1, MIR3940, DQX1, NT5C1A, TEPSIN, KAZALD1, SNORD100, MTMR14, SARS1, MED1, LOC284801, MIR3190, ZDHHC7, MARK2P9, ZNF780A, ZNF2, RTN2, EML3, CBLB, SIGLEC6, DNAJB13, ATP5ME, SLC4A8, GREM1, SNORD46,
ITGA3, TASOR2, LOC729911, POLR2L, QRICH1, RBM22, WWOX, PABIR1, MINPP1, H2BC8, LYRM4, ARL5B, CCT6A, TNR, SNORA33, MAGEA11, CRK, MCM3AP, FIS1, OR4N5, SLIRP-OT1, FAM13B, COBLL1, MIR550A1, AKAIN1,
OR10G9, UBE2V2, SNHG9, SMC1A, MIA3, C2orf69, FBLN2, SMIM19, LINC00273, TANGO2, RPL27, MED30, CLMB, ACTC1, ABT1, KRAS, DOCK3, MIR601, MVP, KLHL29, CISH, BRF1, PYGO2, MIR1250, CSTB,
CD300C, FAM20C, HDDC3, STAT1, TNK2, ITLN2, NARS2, ZNF587, MIR22, MAN2C1, SCARNA20, SNORD58C, TIMM17B, SNORA3A, PDK4, DAB2IP, NT5DC3, ING5, MIB2, NAA60, SNORD97, BPIFA1, LIPG, ZMAT5, NT5C,
IDH3A, SKOR1, TPRA1, SLC9A3-OT1, SDC3, SEPTIN10, MT1G, LSM6, DAPK3, CDKN2D, SCAMP4, TEX261, RTF1, FAM89A, UTP4, NUP50, PNRC2, FNDC5, LKAAEAR1, LSG1, MED19, ITM2B, SP1, H2AZ2, CACTIN,
LSM1, MIR421, SPACA7, GABARAP, SLCO3A1, LRRC46, DNAJC11, CFAP61, NT5C3B, SNORA30, MIR192, RPS25, HEXD, LYSET, ING1, MIR208A, IGFBPL1, KLHL36, ABRAXAS2, STRIP1, SNORD138, DRG1, SENP5, DEFB135, CCT2,
RPL10, GPN2, SEPTIN3, PPP1R3E, CYP51A1, UMODL1-AS1, EMSY, ATP5PB, MIR578, MED6, MIR1343, INIP, DPH7, FABP7, ACTR1A, ARPC4-TTLL3, SDHC, IMP4, NOL11, LOC645212, TRAPPC8, BLOC1S4, SERTAD4-AS1, LOC100505826, GSX1,
RNASE12, ST3GAL2, LOC100506046, SNORD38B, LOC402160, CDH2, YEATS4, LHFPL5, RPS2, MAVS, PLPBP, DHX36, LPCAT3, PDGFB, TRAF7, PHF20L1, SNORA71E, PACC1, EMC8, SRRT, NELFB, CA12, DLGAP4, NIFK, ITFG1,
MFSD12, LAMTOR3, SUMO1P3, RAET1G, UBE2W, SNORA65, SNORD22, SMIM13, UBL5, HOXC12, MIR4479, FARSA, SNORD72, WNT6, ENHO, TRIM37, LOC100505666, ZNF784, SNORA29, ETV7, SLC35F6, SQSTM1, IPMK, SNORD18C, PTPN23,
FIZ1, SNORD99, MARCHF9, TMED1, ACD, KIR3DX1, SNORA80A, SOS2, NDST1, PLEKHD1, INPP5F, CCNL2, H4C5, TFB1M, ARFRP1, BRMS1L, YRDC, SPATA24, TIMM44, HMX1, MIR3975, KCNC1, NDUFA6, PNKP, ARPC5L,
CMTM4, MIR3648-1, H2AC15, LOC286002, SEMA3F, MIR4263, JAG2, MTFR1, GAREM2, PPIL3, RNF111, APCDD1L, RPP14, LOC401980, PVALB, RNF130, IKZF3, RNF181, SNORA44, RPL37, ANGPTL8, SOWAHC, MIR2276, MIR3687, SAP30L-AS1,
EEF1G, MIR3160-2, RPS20, LOC727710, DBX1, DELE1, BSDC1, MIR4654, ZMYND11, NDUFB11, MIR3926-1, PRELID1, BIN3, LINC00051, ZC3H10, MIR4761, ID3, PGS1, SLC12A5, CPNE3, CEP76, ISG20L2, MIR135A1, ASIC4, SOD2,
MIR4745, TCIM, PLK5, RBFOX3, SNORA4, COPS5, SF3A1, MYO9A, SNORD116-23, OSR2, SPINDOC, CIC, ANKMY2, H4C2, TMX2-CTNND1, LARP1B, MAPK8IP1, ITGB1BP2, ECT2, H1-4, PAPOLG, PDZD4, LOC100134713, LOC100630918, GEMIN7,
HRAS, MYOD1, PROM1, ZNF703, ZMIZ2, SNORA64, PRUNE2, SNORD35B, THUMPD1, SUGP2, LINC02908, CD82, DUOX2, PPARD, CCDC17, GRM4, CLVS1, ABHD11, TSEN54, H2BC11, SNAP29, EPHA10, IL17REL, MDGA1, VCF1,
LRP10, FASTKD2, LOC100131635, COL6A1, NUDC, NKAIN1, PFKL, CPLX2, SNRPG, SNORD102, LRRC42, ARPC4, CA4, RHBDL3, ACAD10, MIR629, PRPF6, ATG2A, SAP130, CHCHD1, RCE1, SNORD54, MIR210, SNED1, SLC26A4,
SCAP, NSG1, UTP6, ZNF213, COL18A1-AS1, SNORD104, ADAM17, KIF21A, GALT, MC3R, EIF4G2, GDPD2, ADSL, MIR3136, SNORD28, PLCL1, GANAB, RNF2, FBH1, PRDX5, ZFP1, VPS18, ATOSB, MAPK9, VTI1B,
APOA2, KCNN1, EIF3D, HTR3A, RAB9B, LOC63930, OGDHL, HNRNPA1, CCDC160, IK, HMGN2, PEX16, CYCS, SEZ6, EARS2, NAA80, TMEM181, SLC25A5-AS1, PLPPR2, SCN2A, MIR210HG, RPUSD4, NRN1, NSG2, BCL7B,
PLIN3, MIR1282, CPLX3, GCDH, RCOR1, SYT5, TUSC2, CBFA2T2, PATL1, RAB1B, FOXN4, ZFAND1, ELAVL3, TAF6, SNORD80, PSMD3, FAM184B, RRN3P3, NMT1, DERL1, RBM8A, RAB5IF, UMOD, SESN1, SLC35E3,
ATP6V0A1, POLR2E, ZNF496, MINAR1, NKAIN2, G6PD, TRMT61A, DPH1, NOC2L, C5orf22, RNASEH1-DT, SLC20A2, GYS1, POLR1C, CRYM, STK40, SAPCD2, CNOT3, LOC728743, SEC14L5, HSP90AA1, CYRIB, SLC7A6OS, KLC4, PSMB4,
PPM1F, MAPK11, FBXO24, TBC1D17, WDR97, S1PR5, HCRTR1, ZNF664-FAM101A, ZNF664, RELL2, H4C16, MAP6, CA8, FBXL14, COQ2, RANGAP1, EID2, GSTA4, PTGES, SRP68, MIR15B, ANAPC16, MRPS12, SYS1, MAPRE1, RBM10,
ASCC1, NPB, CYTH2, VEGFC, ZNF564, KIAA1191, INSR, SLC32A1, TMEM259, RBFA, SNORD34, MBOAT7, HECTD4, EPS15L1, RAB28, SCARNA12, HINFP, MIR148B, GINM1, MRPS25, RIF1, LOC100129722, HTR5A, CORIN, ADCY3,
LPIN3, INSRR, FRG1, API5, ARL1, UXS1, CKAP2, APLP1, FBXL6, MIR1227, ISCA2, SNORD42A, ZNF782, ANKRD30BL, ZFYVE28, XYLT1, CDNF, OGFOD3, PIN1, RAB35, HSPA4, ST3GAL3, USP48, SCAND2P, SETD7,
KDM4D, FLJ45983, AP1AR, MIR3907, ASB3, MIR3676, ZNF765, LOC100506714, MIR106B, PSEN1, RNF168, HAPLN2, LOC100129148, VWA1, METTL17, FAM216A, TAS2R9, DLEU1, MRPL12, ARMC6, SNORD121A, PEDS1-UBE2V1, PARD6B, NKX2-2, LOC150935,
PIGF, MIR3618, SNORA56, TDRD1, NRP2, AKT1S1, BFAR, BARHL1, DHRS2, SAXO4, ST20-AS1, SEC11A, UPF3B, CFAP119, RBBP5, PDRG1, SCGB1D1, DGKI, HSPA13, INTS11, CSPG5, UBE2J2, PACSIN1, SST, PALD1,
MDH1B, DUSP12, PPY, H2BC15, LOC100130581, SAP30, RHBDF2, TAS2R8, MYG1, ZNF607, SLITRK1, RTP2, RAB4B-EGLN2, NHLRC1, RASSF4, STAMBP, RECQL4, LOC81691, FGF8, NRTN, RALGAPA2, SKIL, DIRC3, MIR299, PDHA1,
MFN2, MCMBP, MIR4256, MIR543, AFG3L2, SSNA1, CDH3, ST20-MTHFS, SNRNP25, ECSIT, POLR3K, ENTPD4, PSMA3, FJX1, SNRNP27, MIR7-3HG, TYW5, SEZ6L2, NUDT15, PAX9, SFSWAP, SEPTIN5, GABRQ, ASB6, GTF2A2,
GNB2, RBM27, SENP8, KIF9-AS1, SNORD83A, MAGEL2, SCARB1, SPACA6, LENG8, SLMAP, CEP104, RAD23A, MPO, SNORA41, NPC1, ZBTB16, SNORD56, ADAP1, SIRT7, LOC100293516, GRM8, SOCS3, IL25, DNAJC8, DUSP28,
MIR4683, ZDHHC20, RIBC1, TWNK, SNORD83B, RHOG, CNTROB, FAM174C, DBNDD1, KTN1, PSPH, PGAM2, RAB24, TMEM243, ZNF136, H2AC11, PCNX3, TMEM154, GPRC5B, EPPK1, PPFIA1, LRCH4, C5, MAPKAPK3, MIR3193,
RNF24, DAGLB, MIR99B, LOC148189, UNC80, MYO1D, MDFI, AP2A2, COX6B2, MBD2, RANBP10, PAX2, ARRDC3, MIR4665, PPTC7, DPP8, EXOSC4, LIN28A, MIR663B, KPNA6, SLC52A3, MIR4749, COL20A1, FAM168B, MRPL10,
SYT15, XPNPEP3, SSPOP, NKRF, SPNS2, NRN1L, HAS2, DRAM2, OXA1L, MTCL3, NCAN, SNX16, SNORA3B, ETV3, ROM1, LINC00485, EDA, MAU2, MRPL36, ZSCAN30, SH2B1, LRP4, PRNT, ATP5MGL, ICAM4,
RBM6, LOC644714, LOC254100, GLP1R, RNF26, SPATA2L, REV3L, IDI1, PIP4P1, FYRD1, SYNDIG1L, RDH14, EGR1, DOP1B, SNORD5, ZNF445, RUVBL2, RFNG, CNTNAP5, NIM1K, PI4KA, FGF20, FAHD2A, IFNA13, LOC100506548,
PCGF1, EP400P1, ORMDL2, ERCC6L2-AS1, DDA1, HAUS3, RPS15AP10, ESR1, FOSB, PHF24, SNORD51, MASTL, NCOR1, C8orf82, GRM2, TMEM185A, MIR1185-2, PMM1, LOC100129931, COX6A1, CPOX, SLC34A2, TRAF2, ATXN10, PPP1R12B,
MIR3913-1, CELF1, RAB4B, ASNSD1, LOC100506033, SUCLA2, CORO6, LOC100009676, SNORA60, COL5A3, STX11, UTP15, RNF103-CHMP3, PPP1CA, MIR3130-1, DUSP4, POLR2A, FARS2, ZZEF1, SYAP1, THSD1P1, SSTR2, ADD1, SETD2, EMC7,
TRIM7, LBX2, MROH5, RCL1, TAC4, IER5L, EIF3J, BMP4, INAFM1, CTR9, ASPHD1, ZNF24, AVPI1, OSBP2, TMEM127, SARS2, MIR25, C8orf33, MBNL1-AS1, ZDHHC8BP, TTLL4, LOC254559, DDRGK1, SEPT5-GP1BB, PSTPIP1,
HNRNPA1P10, MED22, EIF2B2, POLG, SNORA71A, RPLP0, NTNG1, PIGT, MYSM1, VPS29, SLPI, BICDL1, PCIF1, ERV3-1, SNORA31, SNORD1A, KPNA2, MKX, NODAL, MAN1C1, POMT2, GLG1, TTTY5, WNK4, MIR1469,
IER5, PSME3, PTPRR, DCAKD, ZBTB4, NKD2, SMC6, C1orf52, NDUFB6, MIR381, MIR411, PAEP, COL15A1, BAG4, FSCN2, SPATA2, MIR4521, ASCL1, CLK4, RAP2A, KCTD6, TAX1BP3, MIR623, SNORA27, FGF9,
KRABD5, RAMP1, PDGFRA, BTBD10, NRF1, LARP4B, TEX22, EMC6, LYPD6B, POLR3A, WDR59, BTBD6, ENPP3, GMPR, SNX25, PEX39, ANKRA2, KRI1, ARL8B, HPCAL4, MIR638, MFF, TERF2IP, MT1H, KHK,
LOC100288432, INO80, RPS13, CACNG4, CYB5R3, DNAJA3, PRDM4, MMGT1, DHPS, TCAP, POLR1H, CDK19, WDPCP, TBCC, ABCC10, NR2C2, LOC100129716, ITFG2, NARF, PSTPIP2, PDCD7, UBR4, LINC00466, CPSF4, PRMT9,
H2AC8, IREB2, SRI, OGFOD1, ZNF446, MIR639, WBP2, SRRD, LOC149134, STK32A, SLC25A30, PAX1, SGTA, LIN7C, HDAC3, XKR7, ATP2A2, CLPTM1L, FLT1, LRRC73, MIR3160-1, ZSWIM5, TAOK1, SNORA81, CEP57L1,
GLYATL1, CYP2B7P, TRIM11, COA8, DNAJC1, CERS6, KCNQ1DN, MUC12, MIR146A, CEACAM5, YKT6, REEP1, NR1I3, ZNF740, PURB, MTRNR2L3, SNORD47, HES7, ZDHHC17, C1orf50, TUT7, ADAT3, SNORD66, NCAPD2, H2BC5,
SHBG, LOC100506866, CIAO1, EAPP, LOC284080, MRPL49, REEP4, CLEC2L, AP4M1, PLIN5, MIR3678, LIG1, CACNB4, VMA22, CD24, TMEM50A, SNORA10, SRCAP, PAK2, VPREB1, KPNB1, RPL26, RBM5, TP53INP2, OPRM1,
SYMPK, PRPF39, BANP, MRPS14, ZNF831, METTL22, ANG, NIF3L1, TMCC3, HS6ST2, SETD6, CDS1, DCAF7, GFOD1, PARN, SRP9, HADHB, MIR378C, ATP6V1E1, SIRT3, CIMIP5, LRP6, MIR3655, MYL9, NAPG,
SNORD30, LINC00160, LOC100129250, SIN3B, KATNIP, NOG, MIR4638, SNORA52, PLRG1, PDE8B, PRR34, SNORA57, RIMS2, MYO10, APPBP2, FOXE3, RNASEH2C, MIRLET7A1, RNASEH1, MTMR3, SLC30A4, MIR3677, NDUFS1, URM1, GZMM,
SBSPON, NOL9, TRAF3IP2-AS1, C11orf96, SNORD32A, EIF3L, ITGB1BP1, VIP, SNORD59B, SELENOT, DGKQ, SNORD38A, FSTL5, SACM1L, LOC100506385, PRDX2, SYN1, KIF13B, SSR2, IL3RA, DLL4, LOC100302401, BZW2, PDLIM5, PMPCA,
WDR20, LOC100128264, MIR374B, RFC1, SNORA50C, ERO1B, PIGL, GLRA1, TRIM41, HYAL3, KIF13A, ZZZ3, EXOSC3, MOAP1, GLYR1, MIR921, OPA1, RBPMS2, SLC25A48, DAPK2, NFASC, ENTREP1, TMEM183A, CBX5, TMEM203,
EEF1B2, SNORA51, SNORA63, NUP205, NHP2, SARNP, EPS15, MIR148A, NDUFA5, LHFPL7, TWF2, ESPN, PADI4, ZNRD2, EPCIP, DPF1, CHP2, SNORA38, CHRNA3, NPR1, ENTR1, RAD9B, SMU1, SCARNA6, METTL2B,
ZNF556, UBXN2A, SIRAL1, STUM, BRAP, CDKN2AIP, TTPA, NID1, GGN, LOC100507567, FTSJ3, CD300LD-AS1, B3GNT5, LOC283738, FKRP, TP73, DHX8, EML5, LRPAP1, SELENOS, PNO1, SNORA69, LAS1L, MIR3165, CRISPLD2,
ZNF79, CENPI, FRMPD1, LOC100271836, SNORA37, COL1A1, B3GALT2, FAM193A, GRK6, PLIN1, SDF2, SNRNP40, OLIG2, TMEM255A, C1orf122, CLU, PPME1, CDC42SE2, SMCR5, TRIM67, GOLGA7B, SMARCB1, NIPAL4, SYS1-DBNDD2, KIF21B,
HHATL, NOLC1, MARCHF4, TUBGCP6, GPS1, ZNF407, FBXO21, SNORD69, GFOD2, SYT14, CDK5RAP1, CAMK4, PSMA5, LOC100505876, TMEM72, ERP44, RGL2, SLC38A3, SNORD24, WDR77, GPR153, MIR4658, WRAP53, ATXN7L3, SNORD96B,
LOC93622, MIR4646, MIR3654, NCBP2, PLXDC1, SNORA5B, UBB, SOX7, MIR3944, NDUFS4, MIER3, HNRNPU, DHX35, ATMIN, MIR380, URB1, MIR16-2, ENOPH1, COPS9, OTOF, NUDT21, SNORA68, ARL16, AGFG2, NAF1,
ANKLE2, ROCK1P1, ZSWIM8, CHERP, TCF25, RFXAP, ZNF548, NBPF10, POLH, RETREG2, JMJD6, MIR627, CHORDC1, ZNF639, PCNA-AS1, CARD10, SF3A2, ZNF264, DUOXA2, TNC, SNRPD3, SERP1, RPS21, SLBP, UQCR10,
PFKFB3, PSPC1, H1-2, MIR4787, DIPK1B, CDH23, FARSB, OR9K2, NPBWR2, ANAPC2, ANO1, H3C10, NUP88, BRD10, TNFAIP1, HNF1A-AS1, TBC1D22B, CHST9, UMODL1, PQBP1, C2CD3, CSKMT, PRXL2C, GALNT9, CRIPT,
RPL7A, WASHC4, SMPD3, DFFB, SLIT3, PA2G4, RIC8B, ZGPAT, CWC25, LOC646471, IQCN, MIR614, ENTREP2, IMMP1L, PSMD13, HEATR6, FBRS, SNORA80E, ZNF623, HRK, TBP, SWSAP1, FAM131B, SLC52A2, RAB8A,
CFAP221, EMX1, MRPL41, SCRIB, TTC9C, SORBS1, SNORD117, HSD17B4, EIF3B, UBAP1, MIR3913-2, GLB1L3, FAM13C, TRIM68, SNORA61, PGBD4, SNIP1, ABCA11P, POLR1B, TECR, ZNF12, LOC100653515, RASAL2, GCAT, SERPINE1,
LHX1, ACTR2, E2F4, GRAMD1A, ZNF668, SNW1, MLL4, PIP5KL1, CPTP, PRH1-PRR4, SAP18, MIR550B1, KHDRBS3, PHB1, SNORD1B, SERPINB9, EFR3B, USB1, MIR4657, CNPY4, TMEM72-AS1, ST13, INPP5E, FLCN, RNASE4,
ELP4, SCIMP, MPHOSPH8, SNORD33, HPS4, TMEM208, RAVER1, LOC100507066, VPS53, DHFR, APLN, CTNND2, C10orf71, FOS, CPSF1, MLLT10P1, MIR26B, SNORD10, KRT6A, HIC1, ZDHHC16, HOXD3, MIR125A, STK4, GPX2,
SSB, LOC100506649, ORC1, STX4, USP5, MRPL43, FASTKD3, CEP131, PPM1G, TLCD3B, PDE9A, NTAQ1, SUGP1, UBL4B, NEURL2, LOC100271722, TRABD2A, GCN1, MIRLET7G, SCAMP2, MXD1, CASK, ZSCAN22, TSPAN4, LOC729970,
MIR3167, HGS, TMSB15A, DDX49, TYSND1, NFYC, MSH3, LRRTM2, R3HCC1, UBC, SOWAHB, UQCRH, MAP1S, RTN3, CFL2, SHQ1, ATP5F1B, RNF212, PDXDC1, LOC100505540, ABHD17C, METTL23, ZNF511, PURA, DNAH1,
NME1, ABCF3, ZNF771, GNAO1-AS1, SNORD36A, ATF7IP2, ADAMTS9, RNASE1, AMELY, RCN2, MUTYH, DDX46, UNC119, KAT8, DDIT3, TMED2, SNORA49, GABBR2, CXCL3, NUMB, SNORA55, MIR1238, DNAAF10, CSAD, LOC152217,
MRPS7, TOMM40, TARDBP, LTN1, H3C3, GAD1, MEAF6, RARS1, MIR3130-2, CTNNA2, ASMT, BDNF-AS, ZNF646, RPAIN, ERI1, LOC100132774, C21orf91-OT1, MIR135B, CENPT, LTO1, IGBP1, TAF8, RAB5C, RUSC1, RAB3GAP1,
DDN, SNORD4A, CWC15, HDAC10, C2orf68, LOC148413, FLJ16779, PIH1D1, MIR4531, STX5, CHST1, ARTN, SCFD1, LINC02817, RND3, GALNT18, UQCC5, SNRPD1, USP39, NDEL1, SNORA50A, LOC100130880, SNORD60, CYB5D2, MIR4680,
TAF7, ZNF212, NUTF2, ENDOG, MTRR, MRPL2, GPR26, LOC150381, NMT2, ATP5F1C, DPF2, SMNDC1, IRF3, SNORA62, LRRC41, ZNF597, PPP6C, WNT1, SLC25A5, UBE2A, ZNF775, MIR194-2, COX5A, TUBB2B, NME1-NME2,
GIT2, DROSHA, KCNH6, SNORD81, ICMT, VGLL2, GUCY1A2, EIF3I, PRPF8, PAN3-AS1, POLR2D, LRIG2, INTS1, RBX1, SEZ6L, GPR157, PARM1, FZD8, BCAM, RNU4ATAC, DLST, BACE2, PSMD2, NPC2, TET3,
COX14, RAB21, KCNG4, SNORD19B, SNORD65, KXD1, PTCD1, TBC1D16, ABL2, NPDC1, SPECC1L, PSMD7, GRB2, PDE6B, MRPS23, TMEM70, RASGEF1A, TMEM184C, MIR570, LOC253962, NPPB, PRPF38A, MUCL1, SNRPB2, MYH6,
LTBP1, S100P, MIR4426, MIR1197, MEGF8, LOC100128191, CASKIN2, FBXL9P, CD151, B4GALNT3, SIRPA, ANKRD18DP, SNORD116-18, AOC2, SAP30L, BMP6, TMEM163, PRDM6, TADA3, IGSF6, MIR3197, DGKE, CRABP1, RPS6KA2, SNORA17B,
MIR4721, MIR4727, GFRA2, PEAK3, MIRLET7E, LOC144481, LOC284950, UBE2H, COG7, KIAA1958, TMX2, CHTF8, GRIA2, SVOP, PCF11, CEP192, LINC02693, DGKZ, RPL14, VAMP3, TNFAIP2, SYTL2, SNORD21, R3HDM1, EDN2,
DNER, LRRC14, TRMT10C, PHKB, ARHGAP35, NPPC, SCUBE3, HMGB2, COPE, FEZ2, GSTZ1, PSMC1, MFSD2A, OSMR, MED10, NIT1, DESI1, NEU1, SNORD57, SNRPE, C10orf95, MIR483, ZNF767P, SCARNA18, TMX4,
GEN1, TMEM217, LOC100505854, SNORD29, VPS39, DIPK1C, ZNF823, SNORD59A, CMC2, MIR374C, YAE1, PPP1R13B, PRKCSH, NPY4R, ARF3, NIPA2, YIPF3, MIR5047, VMA21, MIR487A, RPS16, SPATA46, ASB18, ZRANB3, TMEM132E-DT,
FLVCR1-DT, RUNDC3A, OCA2, DLD, INSM2, SMIM5, ZNF14, ARAF, HTRA2, LRP2, A1BG, SCARNA4, TBC1D3, ZNF3, LRFN3, SNORD110, THAP3, ING3, PDCL, CHN1, CRBN, VAMP2, SEC24B, RASGRF1, EDC3,
H4C11, DRC4, ADAMTS17, CRYAA, MTFP1, RNF185, SNORA18, MTERF2, C20orf144, KTN1-AS1, SNORA40, UTP14C, AUP1, ZMAT2, ERLEC1, COQ10B, CXCR5, EIF3K, TMEM183BP, NDRG4, COASY, NDUFA2, ACAT1, SNORD87, SETBP1,
OAT, P3H1, MIR4274, KAZN, ERCC6L2, RXFP3, ODAD3, KANSL2, FAAP100, MIR93, RNASE11, TNIP2, C2CD4A, USP27X, MMP24, FURIN, CFAP46, SBNO1, PSMC6, CENPN, NBPF1, ACVR2A, KCNH1, MTNAP1, CXCL2,
TRPC7, CFAP410, LOC100129361, MIR29B1, TECPR1, ODR4, TBC1D3F, GCC2, IPO11, LOC100506801, GUCD1, LOC100131096, UBA2, CCAR2, SUPT6H, GLE1, SNORA53, RBMY3AP, TMEM198, APOE, MAGT1, PSMC3IP, MIR663A, ZUP1, TTC17,
TREM1, MIR655, SPR, AKIRIN1, MIR3191, SNORD35A, MIR301A, AMMECR1L, SNORD71, WARS2, SNORA70, SPSB4, NEUROD1, URB1-DT, MTRF1L, DACT3, HADHA, ELF3, LINC00597, HMOX1, HSPA14, SNORA72, THSD1, TMEM60, ARHGAP18,
NR1H2, MYO18A, MIR505, UBFD1, MAFB, TSEN34, SPTLC2, SNORD31, KAT14, LGALS16, PFDN2, FDX2, LRRC59, HCN2, SLU7, SCYL1, VWC2L, MZF1, ZNF180, RFX4, ERI2, BRINP1, LOC100287944
